telomere maintenance via telomerase
Dictyostelium discoideum, Gene Ontology annotations

The maintenance of proper telomeric length by the addition of telomeric repeats by telomerase.

Identifier: GO:0007004
Synonyms: telomerase-dependent telomere maintenance
Parent terms: is a RNA-templated DNA biosynthetic process; is a telomere maintenance via telomere lengthening
Aspect: biological process
Evidence codes: IBA biological aspect of ancestor; ISS sequence or structural similarity

Genes annotated directly (4):
- nola1 (Gar1 family protein): involved in, IBA
- rad50 (DNA recombination/repair protein): involved in, ISS; IBA
- rfa1 (OB fold-containing protein, nucleic acid binding): involved in, IBA
- DDB_G0293918 (hypothetical protein): involved in, IBA
